# ASCL1 (achaete-scute family bHLH transcription factor 1) (part 6 of 6)

Organism: Homo sapiens
Source: GTRD 20.06
Method: at least one ChIP-seq meta-cluster of the factor in the promoter, -1000 to +100 bp from the transcription start site

Bound genes, continued:
ENSG00000266953, AC011995.1, TM4SF19-AS1, SCARNA1, TAS2R63P, KC6, PCGF1, ENSG00000250790, TAX1BP1-AS1, RNU6-41P, ENSG00000252839, SELENOW, AC011753.2, AL022310.1, PURB, ENSG00000272800, MEAK7, ENSG00000267952, ANKRD35, H2BP5, LINC02550, CHST4, SREBF1, ASNSP4, VSNL1,
DFFB, AC011466.1, CAPN5, ZNF603P, PSME4, CEP350, ENSG00000244513, ZNF367, CNTN4, SLC35A3, AC092265.1, CCT6P3, GHRHR, POLR1A, AL356441.1, CFAP97, SELENBP1, GRB7, RNA5SP283, RNA5SP291, VAT1, GS1-204I12.4, AC022364.1, WDR37, TCF4,
RPL37P13, ENSG00000237947, BRSK1, TSC1, ENSG00000279294, AL596442.2, TECPR2, RNU6-1115P, HNRNPK, COG8, ATP1A1, RBM43, SNX10-AS1, MTHFR, INTS12, NOTCH2, DYDC1, INTS6-AS1, RN7SL488P, ENSG00000230821, SNORD95, AC097532.2, HPCAL4, ZNF383, ITIH3,
LAMTOR2, ENSG00000227242, TP53I3, ENSG00000225264, RPL7P23, PAXBP1, CIRSR, ELMO1-AS1, UQCC3, CABCOCO1, MRPL30, MCM8, APOC4, DLX2-DT, PLEKHG5, MARCHF9, CENPK, TXNDC15, CFAP184, ENSG00000279527, ZHX1, LRP2, MAFB, CHSY1, CFAP210,
CYBC1, HIGD1AP6, ZC3H3, RNU5E-6P, DNAH9, MIR3621, TMEM183A, TENT2, ENSG00000179082, VASH1, STRADA, RIMS4, VAMP8, PLPP1, FAM181A, LAMB1, FCRL1, GON4L, RNVU1-34, ZEB1, CARD9, AC020658.3, SUMF2, ENSG00000205622, GLTP,
PNMA8A, FIGNL1, DACT3, RCOR3, TRIM4, POU4F1, ACY3, ANKRD16, LNX1-AS2, CNPY2, PJVK, IFI44L, C6orf52, CFL1, MIR1205, CLIC1, PRKAG1, KIAA1549, AC010761.2, TYMSP2, RNF20, MGAT4A, ASS1P4, CCDC85A, ENSG00000186301,
EDN2, VPS72, MYO9A, ENSG00000225990, HMGCL, RNF216, PGAM3P, SLC22A11, SYNJ2BP, ZNF556, LINC01929, RAB9B, ENSG00000280194, ENSG00000228485, FFAR2, ZNF610, NCOA7, TCEAL1, C1orf21, PAXBP1-AS1, LOC105370777, PXDN, PCCB, SNHG25, HESX1,
AC144450.1, CACTIN-AS1, MTCH1, ARHGEF10L, COL16A1, TAF5, DTX1, SNX17, ENSG00000265888, CUL5, SPATA6, ENSG00000265257, CDC20, ENSG00000275406, UFD1, GUCA2A, NOXO1, CREB3L2-AS1, LINC03110, MKLN1-AS, MIR8052, GATA6, OVOL2, H2BC7, PBK,
LRRN2, POT1, CYLD-AS2, PLEKHG7, OSGEPL1, ENSG00000248092, ZNF789, DBF4B, ENSG00000176857, RPS4XP14, SND1, MT-TH, MIR7155, LYRM7, SFR1, VTI1B, LOC105375972, ZNF691, FUBP3, N4BP1, AC007731.3, ENSG00000215838, AL021878.2, SMARCD3, INO80B-WBP1,
NDST4, MTHFD2, RNU6-834P, PRDM16, ANKRD13C-DT, ENSG00000233737, AC079336.4, KIF17, MBD4, ARMC5, CETN3, ENSG00000174495, ENSG00000257287, ENSG00000235280, CYP4F26P, RNU7-48P, AL157938.2, ZNF696, MT-RNR2, RWDD2B, FCRL2, AP000345.2, NLRP11, RN7SL807P, HNRNPLL,
PAQR5, FBXW11, AC074050.2, DMKN, CPSF7, COL1A1, PRELID2, EGFLAM-AS2, LINC03048, AL512288.1, ENSG00000272989, SNRPB, POC1B-GALNT4, STXBP2, FBXL3, LOC124904242, IL1RAP, CCL28, PDGFRA, ZNF235, ENSG00000249519, PSMD9, CNTN2, MYO15A, ENSG00000232702,
MPND, PRPF8, ENSG00000236123, PABPC5-AS1, HMGA2, FAM9B, RNU1-91P, HOXA13, CATSPERG, SCYL2, LINC02371, TRAF3IP2-AS1, RNF144B, CELF6, RNPEP, RPEP5, IRGQ, ENSG00000280671, FGGY, SNORD48, ENSG00000279504, ZNF821, AC062004.1, TOX2, PANK1,
CNP, ZNF761, MIR6855, RPS20P20, STEAP2-AS1, C1R, ZNF667-AS1, EMG1, STK17B, WDR5B-DT, DOCK10, TNFAIP1, BRCA1, RAD9B, ENSG00000232162, CTAGE3P, LOC124906195, NMRK1, GIMAP5, ENSG00000279671, RPL8, RNA5SP478, TRIM8, ENSG00000276418, AC126323.6,
ENSG00000229213, MLLT1, SCAMP3, LTBP3, SORCS1, HEXIM2, ENPP7P7, TPD52L2, AC003991.1, DDX42, SETDB2, RNU4-29P, COLGALT2, TOM1L1, UBXN6, CRTAP, CFAP221, PRR5L, METTL4, LRRIQ3, ENSG00000283525, ENSG00000266149, LINC01266, ENSG00000264488, ENSG00000229182,
LRP10, DIPK1B, CDCA7L, FAM111A-DT, RPS7P3, LAPTM4A, ATP9A, SNORA24, BMS1P1, NMNAT3, CHRNA1, CPA3, WDR75, ENSG00000254584, LZTS3, ENSG00000253266, RND3, DCX, AC008277.1, OCEL1, ENOSF1, AXDND1, SIRPG, CABP7, GPR135,
CRAT, PRAME-AS, LSM14B, AC106864.1, HMCN1, GTF2H5, ZDHHC13, MED6, ZNF584, ADAM11, ENSG00000277099, AC114956.1, CLPTM1LP1, ENSG00000274121, THAP12, ENSG00000256189, PLK3, TATDN1, CHGA, APOO, ZFAND2B, MYT1L, ENSG00000271949, POLR2D, NKX6-3,
MT-TK, COMMD4, MRPS12, ZNF252P, TXNRD1, AC064805.1, POLDIP3, HIF1A, METTL24, WDR54, TBX19, TNFRSF14, MORC2-AS1, TMEM98, TPRG1, SLC25A6, RIC1, LINC00602, LINC03064, FENDRR, HEPACAM, LOC124904613, ZNF680, EIF4B, COPS2,
RGS8, ARTN, TRIM38, AL121578.3, PGAM5, PHF14, ENSG00000272476, CERCAM, VIL1, HES5, SLC25A38, CNTROB, SEMA3D, SLC4A8-AS1, AC073862.1, CFAP157, AC005908.2, ENSG00000254308, GRAMD1B, XRCC2, CCDC74BP1, KCTD10, TSPEAR-AS1, NDRG2, VARS2,
PARN, ENSG00000266844, NPTN, KCNJ3, LINC01926, AP001922.6, SCFD1, ACVR1, CAPRIN2, AC093585.1, ENSG00000214264, RPRM, LAD1, FLII, HS3ST5, ENSG00000261429, ZNF658, MTX1, ENSG00000111780, RSPH1, SHISA4, ERN1, KLF10, FAM193A, PARVG,
MTIF3, SET, MYCNOS, SNORD59A, LZIC, AC024619.2, NUP188, LOC100128093, TAC3, DNAJB12, BTBD2, FAF2, SLC43A3, ZNF672, RNU6ATAC28P, OSBPL7, STT3A-AS1, RBM20, MIR1296, VGLL2, COX7A1, TM9SF2, ZNF230-DT, MYO3B-AS1, COL20A1,
USP40, RPS5P5, TKFC, METTL15, NDUFAF1, CYB5R1, RHOT1, RNF149, PRIM1, ADARB1, SYNCRIP, ENPP2, MAX, CSRP1, POLD3, AC243829.1, BLTP3B, MT-TP, ATP11A, FLI1, TAF15, SMIM2-AS1, CELF1, PHYH, C12orf42,
FIGNL2, PIK3CG, RPL23AP7, PPP1R13B, MROH5, ITGB4, TGM5, MON2, ARSI, RDH5, ENSG00000259115, ENSG00000252690, TP53, ENSG00000258038, MUC19, C15orf40, FPR2, RAB3IP-DT, SNORD110, PPFIA3, NRAD1, KCNH3, CENPN, PWWP3A, ENSG00000279803,
LINC01591, PTRH2, PDE9A, AKAP19, PLAGL1, APOBEC2, LYPLAL1, MEA1, PAXIP1, AC027373.1, DUSP3, AC084211.1, CNRIP1, ENSG00000282718, TIMM29, LINC02548, MIR4269, NPM3, DYNC2H1, SH3BGRL, ENSG00000188185, TMPRSS7, PEPD, TRIP12, PMS1,
LOC646012, NIT1, RNF167, TBX3, RSPH1-DT, CTRL, LRRN3, ENSG00000269954, EMC10, C12orf43, LIMA1, C8orf88, LOC105375050, MCM5, YPEL5, MPZL1, TNRC6A, RNU6-905P, AC020661.2, CTNS, DHRS4L1, CCDC85C, TOR1AIP2, VPS18, DENND6B,
C6orf118, AHCTF1, KCNJ10, RTEL1, SS18, GPR12, PP12613, RMP64, ZNF730, SLC25A6P6, DUSP14, ABCG1, ATP6V1F, MIR5685, MIF4GD, AP001432.1, SARNP, CSF1R, FAM110A, TMEM256, NDUFB4P8, TMPO, AP003559.1, NTN4, SH2D6,
ZBTB20, IFI27L2, PRR7, H3C8, RAB8A, OVOL1, RNU6-724P, SLC60A2-DT, DGCR8, EGFLAM, EFNA1, E2F5, PPEF2, SF3B1, CHTF18, RAB36, PIK3R2, YWHAG, TMBIM4, ITPR3, AFF4-DT, RAI1, CCT6P1, ENSG00000228590, DEF6,
MRGPRF, ENSG00000259664, ENSG00000268870, CLP1, ZBTB33, XRN2, ENSG00000279539, HGH1, AL049648.1, THUMPD1, C2CD4A, FLNB, COQ3, RNU6-866P, RIPK3, ENSG00000260622, DNAJC3, PPP1R15B, PRKAA1, SULT2A1, MYCBP2, ZNF790-AS1, ENSG00000260018, SVIL-AS1, RANBP17,
BCAP29, SPRR1B, CDH16, ENSG00000267001, C9, SLC9A4, RN7SKP13, OR13G1, DPY30, LOC100132686, CBX3P2, PVALB, MIR6124, AL592431.1, ENSG00000236292, NFX1, SP6, ZNF331, TEN1-CDK3, NFKBID, RNU6-1310P, FXYD5, LINC01198, MIR3659, CAMK2D,
TLE6, ASH2L, MIR548AS, FOXK2, RTP2, SNX4, RPN1, C1orf56, TRIM29, LINC00856, NFATC2, DPPA3P8, SLC2A8, AL512598.1, TOGARAM1, CD79A, NBEAL1, CHN2, MTIF2, TUBB4B, H4C13, ZPR1, GALNT6, ZNF542P, AC090679.2,
NELFE, AC099329.2, DNAJB11, ABCA3, COL2A1, LRRC8A, ADGRA3, HMGA1, AC034226.1, ENSG00000253669, NMUR1, AC025257.1, DMPK, ENSG00000180172, ENSG00000267278, VDAC3, RAB5C, RNPS1, ENSG00000272869, LYSMD4, PRSS21, KCTD5, CNTNAP2, TMEM61, CYP7B1,
GKAP1, GTPBP4, HSPB6, MIEF2, TRIM59-IFT80, RASL11A, REV1, BRME1, ENSG00000133808, TBCB, AGBL5, ENSG00000231480, TPSD1, UBQLN4, MIR6129, REG4, AC010531.7, ZC3H10, QTRT1, DLG1, ENSG00000269961, MIIP, TIMCC, OSGIN1, ENSG00000205361,
ENSG00000251537, PRELID3B, AL590133.1, NMS, DALRD3, NDUFA3, SMAD1, PYCR1, ST18-AS3, GOPC, ENSG00000220256, ENSG00000247199, ENSG00000116957, ZNF512, ING3, RALGPS1, AL031848.2, EMID1, AL078599.2, ATG9B, MCFD2, AC132872.1, CDH17, ST7L, TSEN34,
CCDC32, PHF10, ENSG00000180867, RPP38-DT, MT-CO3, ENSG00000279853, SYNC, ENSG00000278400, AC032019.1, NAA20, TMEM123, SEPTIN7P9, AC008972.1, PCTP, TBC1D30, MKNK2, IQUB, GFOD1, KIT, SDCBP2, TMEM260, TGIF1, YDJC, HERC5, ENSG00000256591,
GPN3, MIR1283-2, RBFOX2, PTS, STARD7, ABCA15P, CAPZA1, ENSG00000230003, FGF2, C1orf35, L3MBTL2, NAPB, ATG4D, PDZD2, TTC13, STING1, RPS6, ZNF14, ELMO2, CST1, ERI3, PGBDF, FAM167A, NMT1, TRBV6-7,
ZNF514, PKM, ELAVL3, DNAJB1, WDR27, RN7SKP285, ENSG00000176933, TMEM125, OR3A1, DDHD1, TMX2, ZDHHC21, SHPK, ARHGAP30, RN7SL711P, MIR31HG, TSEN15, AK2, SACK1F, ENSG00000215296, AC025370.1, CHRM5, RN7SL571P, TDP1, HOXA3,
LINC02614, MT-TS2, PLEKHF2, SLC25A35, FBXW10, PCNA, MIR4520-1, STRN, NAA50, MGAT4C, DHX58, NSMCE2, RSF1, RNA5SP265, LRRC78P, ENSG00000215409, LINC02223, ATG14, RBM6, LRRC14, HAUS7, SLC25A34, C16orf46, CENPV, MIR4270,
GPX3, HVCN1, TRBV23OR9-2, NUDT13, AL355483.1, AC018511.2, CPNE9, NOS2P4, CCDC88B, ALOX12P2, LOC124904756, ENSG00000206549, RNF44, ENSG00000224614, POLRMTP2, LINC03065, C1orf116, CADM3, VSIG1, LOC100506235, ENSG00000228144, DARS1-AS1, RNF183, UBE2F, RBM33,
CNN3, CD6, KIFC1, SNORD33, AC011897.1, TRGV7, ETNK2, MLLT6, AP001267.1, ENSG00000260420, AC027338.2, LOC100288590, ENSG00000279422, USP41P, RIC8A, LINC01360, AC011445.2, TRAV5, COL18A1, ENSG00000237138, LYPLA2, AL662844.4, ATP6V1D, GUCY1B2, AC015909.4,
IL17RC, NCALD, ENSG00000213904, MIR93, AL353803.4, FAM149A, GPR162, SLC38A7, GPN1, FBXL16, AL020996.1, PPP1R14D, ENSG00000279865, LINC02139, DNAJC24, TCEA1, ENSG00000265451, CNOT6, CRYZL2P-SEC16B, ENSG00000281641, CCDC188, CSAD, ENSG00000254497, TOMM40, PTPN1,
MRPS31, ENSG00000215846, HBS1L, RBM3, AC131254.2, ENSG00000227177, EHBP1, LOC100128655, AC068580.1, MAT2B, CKAP5, AP001625.2, HEXA, CAPN7, STUM, SPINT2, RN7SL346P, TMEM126B, ENSG00000234457, MDN1, RNU6-70P, RPS27AP12, KMT5B, ENSG00000244310, TMEM97,
ENSG00000277994, AC005692.1, GFRA1, KDM7A-DT, SPTBN5, TNFSF15, ENSG00000279483, SPATS2, ENSG00000224448, TOR2A, ENSG00000267775, CD276, AC004597.1, LYSET, AC120024.1, AC127521.1, ENSG00000279742, UBE2F-SCLY, ENSG00000283236, NCDN, ARHGDIG, RNA5SP483, HIP1, AC108472.1, STAT4,
PRPF6, PYCR2, SCLT1, PRR5, CRACDL, SERPIND1, ENSG00000225613, ENSG00000267360, ENSG00000278962, KLRG1, F11R, ENSG00000257364, ZSCAN16-AS1, TENM4, SPPL3P1, AC008063.2, LARS1, HPAT5, S1PR2, CEPT1, AC068724.1, CROCCP2, KCNH2, CHD8, AC089999.1,
ENSG00000270084, LINC02288, COMMD9, PPP4R3B-DT, HNRNPU, DDX25, ENSG00000240562, DDAH1, STK36, DENND5B-AS1, HPS4, GABRP, CCDC33, ENSG00000274605, BTBD19, ZNF516, ENSG00000255921, CRYBG3, MTMR11, ARAP1, KLKP1, PRKCZ, CCNF, GPR6, COG3,
LRATD2, RIOX2, MAP7, ENSG00000258595, ENSG00000256196, CA11, LINC01885, RAB17-DT, SOX6, SEC24AP1, SOS1, BSPRY, RN7SKP164, HIVEP3, ENSG00000262879, ENSG00000263917, RPS3AP23, MARF1, MYO19, CLASP2, FBLIM1, MRPS33, SELENOM, SFT2D2, SNORD113-8,
RNU6-774P, WDR81, AL645924.1, ENSG00000215440, SLC7A6, KCNH7-AS1, SENP2, AL132642.1, GALT, FKBP5, CATSPERD, TRAIP, ADI1, AL109945.1, CR2, NONO, AL359715.1, CCDC34, SNRNP35, ENSG00000224920, DYNLT5, ARHGAP12, CTHRC1, OAS3, AL158847.1,
RPL31P17, MPV17, CORIN-AS1, LOC107986277, CERS5, OGA, RPS15AP34, H4C2, MTND5P20, TRAPPC1, ROCK1, VWCE, TRAF3IP3, MKNK1, GOLM1, C8orf90, MIR4652, RASSF8-AS1, HSD11B1L, SEMA4A, PCBP1-AS1, FAM161B, ZFP3-DT, ADAMTS12, LINC02250,
CD28, CTTN, PRUNE2, PPP3CA-DT, TEX47, CYB5R3, CORO7-PAM16, SGCA, TMEM263, SIPA1L1-AS1, CLDND1, ENSG00000250140, MRPS23, NEK4, ENSG00000258086, NOX4, ZNF181, HCN1, AL354892.1, PREX1, RNU6-859P, ALG9, RN7SL302P, CDCA4, PDCD11,
ENSG00000244879, DAPK1, SLC39A1, AL133396.2, RNU5A-1, RGS14, HIST1H3B, FGF12-AS2, SLC39A4, CDK13, CORO7, CEP192P1, TFAP2E-AS1, ZNF16, ENSG00000248503, GMDS, CRNN, DLG3, LOC124902826, RNU4-1, BSCL2, MCM4, SDHAP2, ZFP69, TSTD2,
PLA2G4D, HEPACAM2, TMEM243, TMEM131L, TRIM3, EGFL8, SLC25A12, DHRS12, IGLV11-55, AC007881.3, SEPTIN3, GNAO1, RCC1, ENSG00000259848, TXLNB, RANGAP1, PRDX5, MPP4, ENSG00000224897, TRIM23, SRSF3, STMN1, TPD52L1, ENSG00000279450, CENPT,
POP4, ADAM5, ABCF1, FMO4, AP003419.2, ZNF607, IGLVV-66, TSPAN11, LINC00261, GCLC, LINC02955, AC092673.1, ZNF420, MPG, FBXL14, TMEM254, LHCGR, SEPTIN5, ENSG00000159216, TSPAN31, PDE4A, LSM4, VPS26C, KHK, GTSF1,
TMEM134, ENSG00000236352, EPN2, BTBD10, PLA2G4B, AIG1, ENKUR, PAK1IP1, DDRGK1, CHURC1-FNTB, ATP6V1G1P5, CYP2W1, AC113391.2, SRP14P4, ZBTB4, PCYT2, KIAA1671, VAMP1, RABGGTA, MAN2B1, KCNMB4, DOCK8, ENSG00000215146, CMAHP, AC090912.1,
COMMD1, MAN1B1-DT, CAPZA2, LINC01399, AC012640.3, MIR5087, CPXM1, CRBN, RBBP5, NAP1L4P3, DELEC1, BTN3A1, GIPC1, ENSG00000247381, SBF1, CCDC187, C3, ABTB3, GCSH, SYT4, TTC23L-AS1, GNG5, DMXL1, CASP6, CASC3,
SPATA1, D2HGDH, LINC00052, RNVU1-2, TMEM72-AS1, AC009283.1, IRF5, GCSIR, LINC02377, GDAP2, RN7SL147P, HOOK2, ENSG00000238166, LOC105375971, CDC42EP3, PRKAG3, RPS27AP4, AGBL1, GRHPR, ENSG00000224277, TNRC18, HOXB7, RPL13AP11, DPP9, ENSG00000272694,
TCN2, LMO3, ADCY9, BMAL1, AF067845.5, CEACAM19, PPP1R12A, VDAC2, ENSG00000214900, JAG1, INKA2-AS1, LOC93429, CDC37L1-DT, CTC1, ENSG00000271698, ANO3, SLC6A14, OCM, KLHL18, LCNL1, BCRP3, RTEL1-TNFRSF6B, DYNLT2, MTA2, AGPS-DT,
HECA, SURF4, CYP27A1, PROX1-AS1, ATF7IP, MYO15B, MRPL10, EIF4EBP3, RPL19P14, STXBP5, C2orf66, COBLL1, AP001372.1, ETS1, LINC01816, ADPGK, TMEM65, SLC1A4, ENSG00000258325, ZSCAN31, MGA, POFUT4, STAM2, ENSG00000257921, ENSG00000237854,
TIMM17A, RPLP0P12, ENSG00000231802, PEX5, ENSG00000282988, SKP2, NDUFS6, ABCA2, FAF1, MACF1, COX6C, ACTL7A, AKIP1, EXOSC3, ZBED5, DRG2, ENSG00000258623, DUSP7, MTATP8P1, ENSG00000215223, ENO2, MFSD6L, B3GALNT1, ENSG00000279171, AC010997.5,
GABBR1, AC092794.1, ENSG00000276055, ENSG00000227398, DGCR6L, PIMREG, FER1L6-AS2, WDSUB1, ENSG00000234607, FAM89A, AC022098.4, EFR3A, AC040914.1, SIRT2, EDDM3A, KCNJ9, TMEM150A, FBXL20, BCAM, LINC01132, ALG1, TMEM91, BCL6, FAM124A, GRIK5,
LAMTOR5-AS1, ZNF213-AS1, UBAP2, ELF3, AC022367.1, SFSWAP, GRK2, ENSG00000253819, ACKR2, KLHL28, IFT80, MORF4L2, PSMB2, ENSG00000279286, PHKB, DYNC2I2, HIBADH, AC020558.1, LINC03235, HOXB3, APTX, ELMO1, C1orf87, RMDN3, IGKV2D-40,
AC005162.2, ENSG00000225067, FBLN2, RNU6-203P, USP7, PLAC9P1, GOLGA7, MAP6, SGCG, GLRA3, ENSG00000273345, TAFA1, ENSG00000278866, CALM3, TLR5, ENSG00000258590, CCDC9, NUFIP2, LINC01770, ENSG00000202187, LOC124900297, FASN, CHCHD2, LRSAM1, SHC1,
EPAS1, KITLG, ENSG00000250761, DNAJC4, CNGA3, RNU7-66P, DCAF11, RPS12, AC079834.2, ARL13B, JTB, CHD6, ANKS1B, OTUD7A, RAB3GAP1, TIAL1, AC010336.6, RN7SL666P, LINC01807, SMIM14-DT, ZNF594, SH3BP5L, NFIB, PTPN23-DT, LINC02282,
UNKL-AS1, ENSG00000279244, USP12, PATZ1, GFOD2, ENSG00000257477, DOC2A, PLSCR4, ENSG00000248231, L3MBTL1, BCAS1, EHMT1, ITPRIP, RNVU1-7, ETV2, LINC02872, ENSG00000236333, SAMM50, USP34, ENSG00000234590, KDM6A, RNU6-1290P, AC243571.2, SUGT1-DT, AP001972.4,
MIDEAS, FLT3, TAPBPL, OR52U1P, PPM1L, HINT2, C12orf75, DLX3, RNU6-171P, TMX3, LRP4-AS1, LOC100507336, ZNF682, LOC105374655, CAB39, KLHL42, ATP2A1-AS1, AC136475.8, SIRT7, H3P17, NCBP1, LOC100422614, SPTB, FANK1, CDK2AP1,
TAF4, ENSG00000279447, ENSG00000240063, GPLD1, DHCR7-DT, OBI1-AS1, ENSG00000230807, PARP8, ENSG00000275784, GADL1, CHRDL2, IBA57, AC079763.1, PGLYRP4, LCA5, UBAP1L, AC011747.2, SAXO4, SEC24D, SMO, LIMCH1, GAK, RUNDC1, LAMA4, NCAPD3,
TFDP2, LOC105369911, LINC01886, PAX6, AC011840.4, GRN, MACC1, GOLGA4, ARID3A, ENSG00000204860, ENSG00000230530, NSMCE3, MED18, C4orf51, COL1A2, PCSK1, MON1A, FAM76A, RBP1, EPHB3, MAP3K6, LINC03014, KRABD1, DOCK7, COX14,
MAMDC2-AS1, SHCBP1, CFAP91, ENSG00000259467, HNRNPF, ANP32E, H2AC7, SNX27, CROCC2, RTCB, UFSP2, AC008760.2, ELP5, AC048387.1, GK5, TMEM86A, NCAPD2, POFUT3, ENSG00000230438, CLYBL, ELMO3, PRSS8, ZBBX, CCNYL1, ENSG00000268744,
PXYLP1, PIERCE2, HNRNPUL2, ENTREP1, BICD1, ZFYVE21, RAC1, NHEJ1, EFCAB7, MMP9, EMC1, HYAL2, ATP8B1-AS1, TMEM169, UBE2H, PDIA6, ENSG00000214439, KAT6A, ENSG00000269476, AL445309.1, PBX1, ENSG00000253535, C1orf174, TMEM167B, SLC9A7,
ENSG00000283483, ERBB3, LGALS8-AS1, PAGR1, GSK3B, CALCRL, DDX4, COXFA4P4, ENSG00000279681, ENSG00000233457, LINC02174, SLC25A39P2, AC010632.1, ADGRL3, SLC44A3-AS1, EZH1, CABIN1, ARL8A, ENSG00000265946, ARL8B, RBM19, ENSG00000223398, ENSG00000248155, FNBP4, HSP90B1,
MARCHF6, ENSG00000150526, DCBLD2, DPEP1, SNORD53B, CNIH3, CAPN2, ENSG00000280040, AC137834.2, TIAM2, AL161772.1, CENPF, AL136099.1, U2SURP, ENSG00000236445, RNU7-27P, AC022447.5, PTGS1, GDI2P2, LOC124904381, PNISR, ENSG00000242759, SULT1C2, ENSG00000251062, SH2D2A,
POGZ, FAM168A, EDEM1, BCL2L11, UCP2, ENSG00000236349, RNU6-1062P, MYBPC1, MYRIP, CACFD1, ZNF341-AS1, AC015813.4, TLR8, MT-TS1, PEX5L, AC008537.4, KNCN, ZFYVE26, MT-CYB, MIR5092, PHYHD1, ENSG00000260565, SCNN1G, SPRYD7, FKBP2,
ENSG00000265342, ENSG00000280061, STAG3, CHKB-DT, SRC, AL133297.1, LINC01587, ENSG00000243498, LOC100421173, LINC02052, ZNF133, ENSG00000267767, FCHO1, RN7SKP190, MICALL2, LOC100422641, TMEM132D-AS2, LRP12, VPS36, ENSG00000277142, RBM15B, GNRH2, CALM1, CDS1, KRTAP9-6,
CLEC4M, LTF, AP3S2, HPF1, RPPH1, ATP5F1AP3, TUBB3, DCN, LIN28B-AS1, RBM27-POU4F3, MINPP1, FADD, RNFT1, MICB, THAP5, ACSL1, SNORA44, DHX34, RUBCN, ENSG00000196295, MIR4259, PRKACB, CNGA4, TRPV2, APOA4,
DYTN, MGAT2, AC010223.1, AC092718.4, LRRC24, SMCO2, FERMT3, ELF1, ENSG00000272162, TNS2, ECT2, RN7SL375P, PSMB3, FKBP1A, MMP17, FLCN, CFAP69, ARHGAP33, ANGPTL6, ENSG00000266397, SLC51B, CROCC, IKBKE, ENSG00000283186, AL049569.1,
ADD3-AS1, AC004494.1, PNPLA7, COQ8B, TRAF7, PLK5, SGO2, GANAB, ENSG00000264435, TTC23L, ADGRG6, ATF7, GTF2IP9, ICMT, EPN1, SLC25A45, PRSS3, PRKDC, RPL23AP69, DDX55, ETHE1, AC128687.2, EIF2A, UGGT1, S1PR5,
CISD2, WDFY1, TRIM59, TLL2, ENSG00000259581, PAFAH1B3, ISG15, RNU6-775P, ENSG00000249407, C2CD2, PIK3C2B, ENSG00000249453, PERM1, PSMC6, ENSG00000227755, FAM3B, CCDC192, ASXL1, NUDT1, NOL9, ENSG00000250472, H3C11, AD000671.3, MTND4P12, TMC4,
RCOR2, RNU1-93P, PIDD1, TRAF3IP2, TSPAN7, HTRA2, HM13-IT1, NKTR, ENSG00000233683, ASCC2, C1QTNF6, RALGAPA1, BX284668.6, TTF2, PDXDC1, AFDN, FAM95C, AGA, ZFAND1, AC073842.1, PLIN5, RORC, LOC101927879, ENSG00000275839, AKTIP,
MRPS6, TMEM14B-DT, AC005544.2, FCER1A, RPS20P23, ISYNA1, ZNF628, GNMT, DCAF6, TMEM178B, ENSG00000229473, FLJ30679, ATP5PD, PHRF1, RNU6-1028P, GPER1, ECSIT, LINC01449, SLC16A10, PDSS2, ERI2, MT-TC, PDXK, FILIP1L, ENSG00000253111,
TBL3, ELP3, UQCR10, UBA52P9, CNTRL, RN7SL159P, MRPL37, RNA5SP62, INHBE, DLK2, RTL6, TNFRSF21, PARD3B, TMEM198B, MARCHF10, SLC27A5, KRTAP16-1, ENSG00000253477, REPS1, LINC03100, TRNAU1AP, TRMU, DNMT3B, IER3, SP140,
H2AZ1, IL17RE, MIR4716, GATB, EPM2A, RNU2-13P, ENSG00000235351, ENSG00000264714, LY6G5C, ARHGAP31-AS1, SMYD4, CDH13-AS2, SIX1, ENSG00000229140, IFFO2, POMC, ENSG00000234680, KIF12, NDUFS7, RNU4ATAC17P, STK35, PPIL3, CRYGD, ZBTB1, AK7,
LIMS1, MTA1, NFIA, ZNF260, ANKMY2, CEBPZ, SQSTM1, ANAPC15, TMEM106C, ANKRD13C, MIR6080, KCNJ6, ENSG00000235354, HSPB7, XKR6, E2F2, MIR3181, MED28-DT, ENSG00000237990, RN7SL665P, KLK2, PRPF19, LCE2D, MAPKAPK2, AL450469.1,
LRFN4, TRAPPC8, ARID5B, ENSG00000235361, AL357568.2, TFAP2A, OR6T1, TRA2A, EPHB1, AL513321.2, TMEM132E, LOC102546299, EVI5, E2F6, ENSG00000254755, ENSG00000270204, ENSG00000234383, EVX1-AS, NIT2, GPC6-AS1, PDE1A, SPX, SEC14L3, AC016999.1, AFP,
S100A1, POLR1C, OSBPL3, ZNF804B, AL449423.1, RIT1, MIR646, NUDCD1, MVP, MKLN1, AC091078.2, ADAMTS7, DEPDC4, COG5, CASZ1, MUC20, AC139530.1, RNU6-552P, ADAMTSL1, ENSG00000280312, ANO9, TMEM141, ENSG00000229107, AL445649.1, GPR146,
PPIE, COA6-AS1, OSBPL9, ENSG00000280323, ENSG00000279259, FAM222B, CYYR1-AS1, CPN2, REC8, TJAP1, EIF4A1P7, AL354694.1, ASB2, AC104564.4, XKRX, ENSG00000227014, NUP133, BLTP2, TRIO, AC016405.2, TBC1D25, CHCHD2P1, ZNF34, RNU1-123P, PCIF1,
TIGD7, MGST2, AL513327.3, ENSG00000223741, ABL1, BAZ1A, SYT17, ENSG00000232823, ACRV1, NECAP1, ACO1, GUCA1A, WDHD1, ZMAT2, TBC1D4, LOC645482, PDIA3, SLC41A2, RPL22P19, HEXA-AS1, CHI3L2, FAHD2A, AL691515.1, CHEK1, AARS2,
ENSG00000258964, CDH2, AC105275.2, ZFP69B, RNU6-693P, ENSG00000274606, SLCO4A1, SLC66A3, DMTF1, CFAP74, C15orf62, ENSG00000170647, OXSR1, RPL24, ENSG00000214761, LINC00302, AC084125.4, PGBD3P2, TTC9, RBM47, GSK3B-DT, BMF, AC090692.1, SYK, MBTPS1,
CRYGN, PCDH1, MAGI2-AS3, NAV1, AC022034.4, PGAM1P11, ENSG00000188223, TTC19, ENSG00000259827, ZC3H6, ENSG00000269038, MIR3189, AP005137.2, ENSG00000176124, LPIN3, HDGF, STRA6, FSTL3, ENSG00000261611, MATN2, C5AR1, FBL, NFIX, RNU6-1184P, TSGA10,
ZNF358, TP53BP1, MRPL9, SNORD28, MEGF10, COPS5, RBP5, SAXO5, SEMA4B, ENSG00000266718, ENSG00000275294, AC007663.3, EPX, ZNF227, LOC124903629, C8orf82, PAIP1, LKAAEAR1, AC118553.1, LOC100422300, ARHGAP26, GTF2H3, WDR46, ENSG00000254010, ZNF436-AS1,
ENSG00000279090, FUT1, COPB2-DT, DCAF13, ZFP30, AC002401.4, AC007336.2, EFCAB12, GORASP2, GNL1, RHBDF1, DHTKD1, CHRM1, LINC02022, ENSG00000247570, PDE2A, ENSG00000249898, ENSG00000229112, GIGYF2, RN7SL50P, BNIP3P40, TTLL10, SINHCAF, KANSL2, OTOG,
PTPN9, UQCRH, MIR1471, PTPRS, C6orf163, TEAD1, ENSG00000267986, COG4, OCSTAMP, H3P29, IGHVII-26-2, TBX15, COA3, GZF1, PCBP3, DBH, HPS5, ATP13A3, CYFIP2, MSANTD2-AS1, ENSG00000245958, POLK, ENSG00000189372, TBC1D32, KBTBD3,
SLAMF6, UBR3, ENSG00000254273, WDR35, LINC01162, LINC01497, ENSG00000253875, KATNB1, LINC01987, LOC124907725, RASL10A, AC099313.1, SNORA64, PTPRCAP, ANKS1A, OR2Q1P, DXO, RACGAP1, DVL2, LSM12, SFT2D1, CRACD, KCNIP2, ENSG00000232350, MUC4,
ENSG00000272172, SLC25A22, EXOSC2, UGDH-AS1, MAD1L1, STXBP6, CDKN2AIP, NRIP3-DT, SH2B1, RNU6-1036P, TGFB3, ENSG00000280537, RGS22, CAND2, HMGN3, L3HYPDH, ENSG00000261595, SMYD3-AS1, USHBP1, PLEKHD1, MED13, AMDHD2, ENSG00000268784, BRD9, CEACAM21,
GDF15, FRS2, ENSG00000236394, MICAL3, ENSG00000279781, SSBP1, RPL21P117, CDHR2, ENSG00000260430, NACAP10, AVPR2, AKAP1, UQCRB, KREMEN2, EFNA5, CLUHP3, CTNND2, TRAV10, AC243960.1, PGS1, AC233702.7, LINC01095, AL157882.1, LINC00303, NME7,
RAB11FIP5, SREBF2, CDIPT, CCDC6, SFI1, RBM48, FBXO32, ENSG00000234925, TAF2, SVIP, RHPN2, ATP2B4, STX5, SURF2, DHFR2, FAM221A, RN7SL209P, KIAA0040, MARS1, CARM1, MBD3, ENSG00000276087, KRTAP4-12, PRMT5, MACROD1,
USP2-AS1, PCM1, ANKS6, CYB561A3, DAPK2, SLC5A3, ENSG00000255371, MCTS2, ADGRD1, SMYD1, AP000722.1, FITM1, LMO7, SRP9, ENSG00000237298, FMNL1, ENSG00000203709, EIF3J-DT, AC026358.1, CPSF1, NDST1, PLEKHB1, STAT1, ENSG00000250914, ENSG00000283151,
FOXD3-AS1, MELTF, EXOC6, SNX10, GDNF, ENSG00000277752, SMIM14, SGCE, MCOLN3, CCDC93, ANKRD33B, TRIM7, CEP170B, LINC01550, CAPN10, GAA, CMTM6, CD27, NIP7, METTL26, SMCR8, SUSD6, LTB4R2, KRTAP10-2, KIF23,
DNAH12, CPVL, PIK3R3, GSDME, RASA4, ENSG00000277112, ADCY7, GMEB1, GLI1, ENSG00000214826, ERG28, NPPB, BROX, ENSG00000120709, GOLPH3L, PRRT1B, HOXA1, ADO, ENSG00000214145, AL360012.1, ENSG00000275971, FOXP4, GTF2IP12, NDUFV2, ENSG00000246100,
ENSG00000235848, BCL7A, ABHD17A, SDAD1P1, SYCE1L, THNSL1, ENSG00000267322, ENSG00000227492, SRSF11, CD99L2, ENSG00000277496, FOXN2, NLGN1, HHIP-AS1, IFT52, BAX, NRN1, TMEM38A, TNK2, ENSG00000266208, SCARA5, ENSG00000254554, AKIRIN1, MYO10, DDX10,
ARID3B, PTPRG, MIPEP, HECTD2, LOC105375903, ENSG00000252569, ENSG00000248807, EXTL2, NDUFS1, MORF4L1P4, FBN2, BBX, GPR88, ENSG00000234494, AFG3L1P, LYSMD1, ENSG00000229715, LOC124904778, GPR37, AL137027.1, KIF6, AC113143.1, AL163953.1, ESYT2, KRTAP5-10,
ENSG00000256861, RN7SL585P, SMIM7, MIR378D1, ENSG00000255517, NOL4, ZFP28-DT, NR0B2, FOXP4-AS1, PHACTR4, NUMBL, RNF214, ENSG00000231467, ZFP64, ANKZF1, MAHAC, MIR34AHG, ENSG00000196661, TRIM52, PHAF1, SRRM4, ZNF668, OSBPL8, MTLN, MRPL24,
TIPRL, NOC2LP1, SEPTIN1, HDAC7, GINS2, ENSG00000218226, AMN, ENSG00000233720, SLC11A1, SMAGP, PDCD6, TUFM, KLF5, SNHG29, AP000781.1, ENSG00000235522, TTLL1, SLC27A1, ENSG00000269859, CSNK2A2, TRAF1, ERICH6, ENSG00000275693, GTF2B, ENSG00000188477,
MIR4681, ASCL1, GPI, ZNF286A, NME2, AC000123.1, MSH6, AC007787.1, ETV1, BPTF, GATC, HTR2A, COMMD5, ENSG00000224436, YIPF5, MACROD2, CLEC4OP, HYAL3, SOS2, SKA1, ENSG00000273025, CLCN3, RPL21P107, CHCHD3, C19orf12,
H2BC14, FAM133GP, AL160411.1, LINC02909, ENSG00000224869, ZSWIM8, AL022324.3, ENSG00000205822, AP000842.1, SMIM30, CPSF2, LOC105370047, ENSG00000258044, STC2, SEC23B, CEP295, ASRGL1, LOC105371824, WWTR1, ENSG00000213440, H4C5, ENSG00000279799, RAVER2, AC078842.1, HIBCH,
ERH, PHPT1, TBCD, ENSG00000230982, KSR1, CNKSR2, PDE11A, BDKRB2, TICRR, SNAPC4, ACAT1, SNRPD2, NOP56, ENSG00000216360, ENSG00000177197, MEF2A, INTS13, USP48, LRRC4C, GALNT16, TBC1D17, DNPH1, MIB2, AC013727.1, MIR215,
IFRD2, SNORD96A, TTC23, STC1, HMGB3P22, LRRC37B, CAMTA2, SHBG, SIMC1, Z82214.1, OR6S1, SIL1, AC025171.5, RN7SL741P, LOC105376892, IFT27, ENSG00000237273, AC009039.1, AC129510.1, LOC124900333, SCD5, CCDC82, AL357518.1, HPGDS, UTP11,
AP003969.1, ENSG00000225807, ENSG00000228480, ENSG00000228453, ZFYVE16, MBNL3, PPM1N, PDE4C, KRABD1-AS1, LRP2BP, CLDN7, TPRKB, GRHL1, ZNF624, ENSG00000255541, RPS11, AC023509.3, PNPLA2, STX1A, ALDH3B2, AURKB, FNTB, ZFPL1, ENSG00000252580, CD82,
CACNG5, POU6F2, FIS1, LINC02987, CDCA4P1, ENSG00000234984, RHPN1, RASAL2, AL117378.2, TOMM7, ALDH6A1, ILF3, MAP3K7CL, CDKN2C
